# SK-NEP-1

Organism: Homo sapiens
Source: Enrichr library DepMap WG CRISPR Screens Broad CellLines 2019
Set type: genes whose CRISPR knockout reduces the fitness of a cancer cell line
Resource: https://depmap.org/

Genes (319):
AAAS, ABCF2, ABCG1, ABT1, ACLY, ACSL3, ADAM11, ADSS2, AHCYL1, AIF1L, ALDH18A1, ANKRD52, AP4S1, ARHGAP27, ARID3A, ARID5A, ARMH3, ARPC2, ASH2L, ASNS, ATP1B3, ATP5F1A, ATP5MC1, ATP5MG, BCCIP,
BCL2L2, BIRC6, BLTP2, BORCS5, BRD1, BRD2, BRD8, BRIP1, BRPF1, BTF3, CARS2, CBLN1, CD1D, CDIN1, CDK4, CDYL, CENPP, CEP152, CEP55, CFAP57, CHD8, CHTOP, CIART, CIT, CITED2,
CLK2, CMIP, CNPY2, COA5, COX10, CS, CTAGE9, CUL7, CWC25, CYB5R4, DCAF6, DDX39B, DENND4A, DGCR8, DHFR2, DHX30, DIS3L, DLX3, DMRTA2, DNAJA1, DNM1, DNMT1, DPH1, DPH5, DPPA2,
DPPA3, DPPA5, DROSHA, DTX2, E2F3, EED, EGLN2, EHMT1, ELOVL1, ELP4, EML2-AS1, ENSA, EPB41L5, EPC1, EPC2, ERBB2, ERCC4, ETV6, FABP5, FAM229A, FBXW11, FECH, FIS1, FLI1, FLII,
FOXD4L1, FOXN4, FPGS, FSAF1, FUBP1, FURIN, GABPB1, GAS2L2, GEMIN2, GGT1, GLI1, GLRX3, GNAQ, GNB2, GNG5, GOLGA6L6, GPATCH1, GPI, GSC2, GSTM3, GTF2H2, GTF3C3, H2AC14, H2AC17, H2BC10,
H2BC15, H2BC18, H2BC21, H2BC3, H3-5, HNRNPA1L2, HNRNPCL1, HOMER3, HOXA6, HOXD11, HOXD13, HS6ST1, HSP90AB1, HSPA8, IGF1R, IGF2BP1, IGSF3, INO80B, INTS12, IPO5, IRS2, KBTBD2, KLHDC8A, KMT5A, KRT17,
LARP1, LCE1E, LCP1, LENG1, LIMS1, LIN52, LIN54, LTB4R2, LTBP3, LUC7L2, MACROH2A2, MAPKAP1, MCM10, MDC1, MDH2, MEAF6, MED15, MED24, MED31, MEX3C, MLX, MNT, MPHOSPH6, MPP3, MRPL24,
MSRB1, MT2A, MTF2, MTRNR2L1, MXRA7, MYB, NDUFB3, NDUFS1, NDUFS3, NEMF, NFATC2IP, NFE2L3, NIPAL2, NIPBL, NOCT, NPIPB5, NUFIP1, OGFOD1, OR2A1, OR4N2, OR4Q3, OR8A1, OVCA2, OVOL2, PALB2,
PAQR3, PARN, PDCD6IP, PDCL, PEF1, PEX1, PEX11B, PF4, PGLS, PGM5, PGP, PHF10, PHF23, PI4KB, PIGO, PIK3CA, POLE3, PRCC, PREX1, PRODH, PRR15L, PSAT1, PSME2, PSPC1, PTMA,
RAB13, RAC3, RAD1, RANBP1, RARRES2, RBM4, REXO2, RFC1, RFFL, RHEB, RIDA, RNASEH2A, RNF103, RNF216, S100A11, SAMD4A, SCTR, SET, SETX, SLC2A1, SLC38A11, SLC39A10, SLC4A5, SLC9A3, SLMAP,
SLX9, SMAGP, SMUG1, SMYD5, SNRPA, SOX15, SP1, SP5, SPATA31A5, SPDYE1, SPTSSA, STAG1, STAMBP, STIM1, STN1, TAF13, TAMALIN, TBC1D10A, TBC1D28, TDP2, TEPSIN, TFPT, TIPRL, TMEM127, TMEM200B,
TMEM97, TOX4, TPM2, TREML2, TRIM28, TRIM8, TRIP13, TRIP4, TRMT10C, TRMT6, TRMT61A, TSSK3, TTC14, TUBA4A, TUBD1, TUSC2, TVP23C, TWF1, TYMS, UBA6, UBAP2L, UBE4B, UCHL5, UCN, USP14,
VOPP1, VPS72, WDR48, WDR54, WDR59, WDTC1, WSB2, XRCC1, YPEL1, YTHDF2, ZBTB2, ZEB2, ZGRF1, ZNF133, ZNF24, ZNF335, ZNF511, ZNHIT1, ZSWIM7
